Organism: Homo sapiens
Source: Rat Genome Database disease ontology annotations
Evidence codes: IAGP association of genotype and phenotype

Genes annotated directly (1):
- DDOST (dolichyl-diphosphooligosaccharide--protein glycosyltransferase non-catalytic subunit): IAGP from OMIM; IAGP from ClinVar PMID:16199547; IAGP from ClinVar PMID:17576681; 2 more

Disease: congenital disorder of glycosylation Ir
A congenital disorder of glycosylation I that is characterized by failure to thrive, developmental delay, hypotonia, strabismus and hepatic dysfunction and has material basis in compound heterozygous mutation in the DDOST gene on chromosome 1p36.
Identifier: DOID:0080569
Synonyms: CDG1R; congenital disorder of glycosylation 1R; congenital disorder of glycosylation type 1R; congenital disorder of glycosylation, type Ir; DDOST-congenital disorder of glycosylation
Parent terms: is a congenital disorder of glycosylation type I; is a autosomal recessive disease
